# LORATADINE

Organism: Homo sapiens
Source: Harmonizome dataset DGIdb Drug Targets 2026
Set type: drug
Association: protein-drug associations by data aggregation and curation
Measurement: association by data aggregation

Genes (16):
SLC6A15 CCL17 TRPV2 TAC1 KCNA5 MPO HRH1 NPSR1 TSHR HIF1A MAPK1 CYP2D6 CYP2C9 CYP2C19 GMNN AR

Link: https://dgidb.org/results?searchType=drug&searchTerms=LORATADINE
